microRNA set: 1110002E22Rik
Species: Mus musculus
Database: miEAA, NPInter mature

microRNAs (1):
mmu-miR-6240
